# PDK1/Akt/Flt Dual Pathway Inhibitor

Organism: Homo sapiens
Source: DSigDB
Evidence: kinase inhibitor profiling, RBC panel

Targets (10):
- KDR (kinase insert domain receptor): 1.95% of control activity at 0.5uM
- FLT1 (fms related receptor tyrosine kinase 1): 3.06% of control activity at 0.5uM
- CDK6 (cyclin dependent kinase 6): 9.93% of control activity at 0.5uM
- SRMS (src-related kinase lacking C-terminal regulatory tyrosine and N-terminal myristylation sites): 6.34% of control activity at 0.5uM
- CSF1R (colony stimulating factor 1 receptor): 11.63% of control activity at 0.5uM
- AXL (AXL receptor tyrosine kinase): 10.31% of control activity at 0.5uM
- FLT4 (fms related receptor tyrosine kinase 4): 5.79% of control activity at 0.5uM
- TEK (TEK receptor tyrosine kinase): 4.27% of control activity at 0.5uM
- TEC (tec protein tyrosine kinase): 2.44% of control activity at 0.5uM
- PDGFRB (platelet derived growth factor receptor beta): 11.35% of control activity at 0.5uM
